Erithacus rubecula: curated Gene Ontology annotations
Source: UniProt-GOA
Evidence codes: IDA direct assay; ISS sequence or structural similarity

cytoplasm (cellular component, GO:0005737)
- CRY1 (Cryptochrome-1): located in, ISS

cytosol (cellular component, GO:0005829)
- CRY1: located in, IDA (part of retinal cone cell) PMID:21647441

nucleus (cellular component, GO:0005634)
- CRY1: located in, ISS

photoreceptor disc membrane (cellular component, GO:0097381)
- CRY1: located in, IDA (part of retinal cone cell) PMID:21647441

photoreceptor outer segment membrane (cellular component, GO:0042622)
- CRY1: located in, IDA (part of retinal cone cell) PMID:21647441

circadian rhythm (biological process, GO:0007623)
- CRY1: involved in, ISS

negative regulation of gluconeogenesis (biological process, GO:0045721)
- CRY1: involved in, ISS

response to light stimulus (biological process, GO:0009416)
- CRY1: involved in, ISS
